Organism: Homo sapiens
Source: Probes & Drugs

Targets (4):
- AKT2 (AKT serine/threonine kinase 2): inhibitor; drug target
- AKT1 (AKT serine/threonine kinase 1): inhibitor; drug target
- AKT3 (AKT serine/threonine kinase 3): inhibitor; drug target
- ERVW-4 (endogenous retrovirus group W member 4): biochemical pActivity 7.4

Compound: TRICIRIBINE PHOSPHATE
